Organism: Candidozyma auris
Source: Gene Ontology annotations
Aspect: biological process
Evidence codes: IEA electronic annotation

Genes annotated directly: acts upstream of or within, IEA (8):
B9J08_001799 B9J08_003449 B9J08_003684 B9J08_004380 CJI97_002460 CJI97_003523 CJI97_003759 CJI97_004443

GO term: glycerol-3-phosphate metabolic process
The chemical reactions and pathways involving glycerol-3-phosphate, a phosphoric monoester of glycerol.
Identifier: GO:0006072
Synonyms: glycerol-3-phosphate metabolism
Parent terms: is a alditol phosphate metabolic process
Child terms with annotated genes: glycerol-3-phosphate catabolic process (4)
